GO term: mannose-ethanolamine phosphotransferase activity
Species: Danio rerio
Database: Gene Ontology annotations
Description: Catalysis of the transfer of ethanolamine phosphate to a mannose residue in the GPI lipid precursor.
Identifier: GO:0051377
Synonyms: addition of ethanolamine phosphate to mannose of GPI precursor; EtN-P transferase activity
Parent terms: is a phosphotransferase activity, for other substituted phosphate groups
Aspect: molecular function
Evidence codes: IBA biological aspect of ancestor; IEA electronic annotation

Genes annotated directly (3):
- pigg (phosphatidylinositol glycan anchor biosynthesis class G (EMM blood group)): enables, IEA
- pign (phosphatidylinositol glycan anchor biosynthesis, class N): enables, IEA; IBA
- pigo (phosphatidylinositol glycan anchor biosynthesis, class O): enables, IEA; IBA
